# Compression Of Spinal Cord

Organism: Homo sapiens
Source: Harmonizome dataset DisGeNET Gene-Disease Associations
Set type: disease
Association: gene-disease associations curated from genetic association studies
Measurement: genetic association by data aggregation from genome-wide association and other genetic association studies

Genes (59):
CCL2 APC ABCD1 CD38 HIF1A MINPP1 ELANE PLAT GDNF CD6 AMIGO3 IL6 TNFRSF1B EPO HMGCS1 EXT1 SLC26A2 ARSB TTK GNAS FLNB TNFRSF1A APOE SCRT1 NOS3
DDR2 S100B MMP9 IDUA EPOR TNFRSF17 SPG7 EGR1 KIF1B LAMC2 DNA2 SOD1 AFP CSF2 TNFSF11 GC RPS27 TRPV4 MPEG1 REN APLN B3GALT6 HABP2 FIS1 ADAMTS13
PHEX FGF2 FOXE1 CNTN3 TLR4 TNF FGD1 CCND1 AKT1

Link: https://www.disgenet.org/browser/0/1/0/C0037926
